Organism: Mus musculus
Source: miEAA, GO Annotations indirect mature

microRNAs (4):
- mmu-miR-30c-5p
- mmu-miR-30a-5p
- mmu-miR-30e-5p
- mmu-miR-362-5p

microRNA set: cyclin E2-CDK2 complex (GO:0097135)
